# USF3 (upstream transcription factor family member 3)

Organism: Homo sapiens
Source: ChEA3 tissue library, hematopoietic
Content: genes co-expressed with the factor in samples of this tissue

Co-expressed genes (300):
TRAJ27, RP11-363I22.3, TRAJ28, CH507-9B2.9, OR2M7, RP11-93K22.7, CYCSP8, CT476828.1, CT476828.10, CT476828.12, CT476828.13, CT476828.14, CT476828.16, CT476828.17, CT476828.18, CT476828.19, CT476828.2, CT476828.23, CT476828.24, CT476828.25, CT476828.3, CT476828.4, CT476828.6, CT476828.9, RP11-272G22.1,
PRAMEF10, AC006133.7, IGHVIII-67-2, VN1R92P, USP9YP27, SPANXN3, FSHB, OR10J7P, TUBB8P5, SLC20A1P1, CPXCR1, PGAM1P9, CST11, RP11-56P9.8, RAB28P3, DUX4L8, DPP3P1, ASCL3, RP11-7G12.2, MTND4P31, VN1R34P, EEF1A1P40, PNLIP, SOX3, FAM166AP9,
LMAN1L, MTHFR, RP11-118M12.1, SSU72L4, AQP12A, OR4D10, CA15P2, RP11-305A4.5, RP13-26D14.2, RP11-795A2.3, FAM170B, ADAM3B, OR11K2P, TAS2R2, TRBV25OR9-2, SLC9B1P3, MBD3L4, DUX4L20, DUX4L22, DUX4L23, DUX4L24, SLC22A7, RP11-852E15.1, DDX11L8, H2AB3,
DUX4L25, CH507-236L23.5, RP11-275N1.3, OR1F2P, DBX2, RP11-146D12.5, RP11-81M19.3, MTARC2, RP11-64D22.5, CLUHP5, HNRNPCP9, C11orf16, RP11-1223D19.2, ORAI2, MTCYBP31, ZDBF2, C2CD4D, YBX1P5, HM190170.1, GMPSP1, PPATP2, MBD3L3, AC007742.3, ELOCP26, RP11-809H16.3,
MTND5P18, OR4U1P, TRIM51DP, HMGCS2, TRAV33, PLK5, RP11-506H20.2, OR10H3, HNRNPDLP4, CICP11, AQP12B, RP11-707M1.7, PCBP3, RP11-404F10.6, RPS2P25, TRIM64DP, RP11-62H7.3, CCL25, RP11-520H14.1, CLEC9A, RP11-572M11.2, SPTLC1P3, NF1P12, RP11-294C11.3, IL5,
ALG5, OR7E129P, CTD-2355J17.2, RNF7, TMEM202, TUBAL3, SDR9C7, SCML2P1, ANHX, RP11-748L13.7, EBLN1, HSPA8P18, ELOCP22, PRSS38, SKOR1, RPL36AP35, IFNA13, CEP295, KIAA1958, RP11-395C3.1, PABPC1P12, HOXD3, HDHD3, AP000357.4, CDY5P,
CDY9P, SYF2P2, NCBP3, AC125238.2, LETM1P2, RPL5P4, ANKRD31, SUSD4, TMEM139, CDH17, KARS1P1, GPR174, RP11-723O4.3, CSNK1G1, OR7E23P, ZNF850, AC018755.16, PYGM, CSMD1, SOAT2, RP11-626K17.5, RP11-557J10.3, HYPK, BANF1P2, AC130360.8,
LRRTM1, CTD-3006G17.2, ZNF840P, ZNF615, ALPK2, RP11-115D7.3, TRIP11, RP11-438P9.2, ABI2, PSMD8P1, RP11-93K22.1, RP4-801G22.3, DDX11L9, RP4-609E1.2, PAX2, ARID4A, SMLR1, SH2D3A, FAM27D1, USP17L20, RPSAP55, R3HDM1, HOMER2P2, UCN2, BCL2L2-PABPN1,
LPGAT1, AL355480.3, OR4K14, RNF115, CTBP2P1, KPNA7, CBX1P3, SLC22A24, SETP14, PCDHGA3, G6PC2, ZNF736P1Y, CAPN13, FAM166AP5, RP11-432F4.2, NDUFB4P10, AP000593.5, DUOX2, EIF4E2P1, MTCO3P20, MEAK7, CTB-159G17.3, SAGE4P, PPP1R2, ALDH7A1,
AC005522.6, DAO, RP11-269M20.1, NHLH2, CCDC7, RP11-303G3.6, OLA1P3, SNX18P10, SLITRK2, FAM135B, RP11-485M7.1, CORO2A, IMMP1L, AC025335.1, RP11-216N14.5, IGF1R, GPR21, ARL2BPP7, PPP1R3B, NPIPB7, ACTR6, GFI1, HAL, CDH13, HHAT,
RP11-15B24.5, TIAM1, ACTR5, LAX1, ZNF433, RP11-35D5.4, UGT2B24P, EEF1A1P3, RP1-296G17.3, RPL3P6, RP5-1097F14.1, RPL10AP3, RP11-550I15.1, SLTM, POU4F3, RGPD5, ATP8A2P3, PDXDC1, OR2T12, CCDC40, RP11-416N13.1, CFAP97D1, TRIM60P3Y, ARSG, PTMAP6,
ZNF33BP1, RP11-45D17.1, CFAP47, USP26, NTNG1, DBH, C16orf96, PIP5KL1, BSND, KIR3DX1, LGSN, GLRA3, RP5-1022E24.6, NPFFR1, DRD2, SRP54-AS1, RBM22P2, SYT15, CTC-459F4.7, GOLGA6A, RP11-702L6.1, MROH4P, HAMP, PDE4C, OCSTAMP
